cdeficiency
Homo sapiens, Enrichr library OMIM Disease

Set type: genes associated with a disease
Resource: http://www.omim.org/downloads

Genes (13):
APOC3, C2, C3, C4A, C4B, C5, C6, C7, C8A, C8B, C9, CD59, CD8A
